decreased cumulus expansion
Mus musculus, Mouse Genome Informatics, Mammalian Phenotype annotations of single-gene genotypes

reduced ability of the ovarian cumulus cells to secrete an extensive extracellular matrix required for successful fertilization

Identifier: MP:0011701
Synonyms: impaired ovarian cumulus expansion; reduced ovarian cumulus growth
Parent terms: is a abnormal cumulus expansion

Genes whose perturbation gives this phenotype (1):
- Pabpc1l (poly(A) binding protein, cytoplasmic 1-like): Pabpc1l<tm1.1Esel>/Pabpc1l<tm1.1Esel> PMID:22621333
